GO term: protein binding (part 6 of 22)
Species: Mus musculus
Database: Gene Ontology annotations
Description: Binding to a protein.
Identifier: GO:0005515
Synonyms: protein amino acid binding
Parent terms: is a binding
Child terms with annotated genes: SNARE binding (113); opsonin binding (22); complement binding (26); farnesylated protein binding (1); G-protein alpha-subunit binding (43); fibronectin binding (40); p53 binding (76); opsin binding (5); dystroglycan binding (14); signaling receptor binding (1476); calmodulin binding (125); lamin binding (18); profilin binding (12); beta-catenin binding (115); cytoskeletal protein binding (1001); transcription factor binding (654); Wnt-protein binding (30); growth factor binding (144); enzyme binding (2388); protein domain specific binding (804); cytokine binding (146); clathrin binding (51); cyclin binding (35); hemoglobin binding (10); GTP-dependent protein binding (27); beta-2-microglobulin binding (26); kininogen binding (4); heat shock protein binding (155); translation initiation factor binding (38); G-protein beta-subunit binding (26); G-protein gamma-subunit binding (3); haptoglobin binding (4); ubiquitin-like protein binding (115); copper-dependent protein binding (3); GTPase activating protein binding (21); apolipoprotein binding (18); very-low-density lipoprotein particle binding (5); inhibin binding (5); nodal binding (5); co-receptor binding (12); histone binding (163); identical protein binding (2563); X11-like protein binding (1); ATP-dependent protein binding (12); laminin binding (32); proteoglycan binding (53); angiostatin binding (4); phosphatidylinositol 3-kinase binding (43); insulin binding (5); insulin receptor substrate binding (15); transmembrane transporter binding (179); S100 protein binding (14); bone sialoprotein binding (1); alpha-catenin binding (12); gamma-catenin binding (14); dynein light chain binding (12); dynein heavy chain binding (15); dynein intermediate chain binding (40); TRAIL binding (3); SMAD binding (87)
Aspect: molecular function
Further genes annotated only to more specific terms: 3836
Evidence codes: IDA direct assay; IGI genetic interaction; IMP mutant phenotype; IPI physical interaction; ISS sequence or structural similarity

Genes annotated directly, continued:
- Disc1: enables, IPI with Pde4b PMID:18983980; IPI with UniProtKB:P49841 PMID:19303846; IPI with Gsk3b PMID:19303846; IPI with Ccdc88a PMID:19778506; 4 more
- Dixdc1: enables, IPI with Disc1 PMID:20624590; IPI with Ndel1 PMID:20624590; IPI with Dvl1 (occurs in cytosol; has input Dvl1) PMID:21189423
- Dkc1: enables, IPI with Hmbox1 (part of telomerase activity; part of telomere maintenance via telomerase) PMID:23685356
- Dkk1: enables, IPI with Lrp6 (has input Lrp6) PMID:16126904; IPI with Kremen2 (has input Kremen2) PMID:16126904
- Dkkl1: enables, IPI with Sly PMID:19176879; IPI with Slxl1 (occurs in sperm; has input Slxl1) PMID:21698294; IPI with Ccdc159 PMID:38236177
- Dld: enables, IPI with Nfkbie (occurs in mitochondrion; occurs in cytosol) PMID:29128334
- Dlg1: enables, IPI with Cask (has input Cask) PMID:12351654; IPI with Dlg3 (has input Dlg3) PMID:12351654; IPI with Mpp2 (has input Mpp2) PMID:12351654; IPI with Cav3 (occurs in heart ventricle; has input Cav3) PMID:15277200; 20 more
- Dlg2: enables, IPI with Lrrc4b (has input Lrrc4b) PMID:16980967; IPI with Lrrc4c (has input Lrrc4c) PMID:16980967; IPI with Lrrc4 (has input Lrrc4) PMID:16980967; IPI with Neto1 PMID:19243221; 9 more
- Dlg3: enables, IPI with Dlg1 (has input Dlg1) PMID:12351654; IPI with Exoc4 PMID:12738960; IPI with Lrrc4b (has input Lrrc4b) PMID:16980967; IPI with Lrrc4c (has input Lrrc4c) PMID:16980967; 8 more
- Dlg4: enables, IPI with Lrp2 PMID:10827173; IPI with Lrp1 (occurs in postsynaptic density) PMID:10827173; IPI with Grin1 (occurs in postsynaptic density) PMID:10862698; IPI with Grin2b (occurs in postsynaptic density) PMID:10862698; 115 more
- Dlg5: enables, IPI with Stx4a (occurs in fibroblast; has input Stx4a) PMID:17765678; IPI with Ctnnb1 PMID:25232112; IPI with UniProtKB:B7ZNG0 PMID:25644602; IPI with Smo PMID:25644602; 1 more
- Dlgap1: enables, IPI with Syngap1 (occurs in postsynaptic density) PMID:28671696; IPI with Grin2a (occurs in postsynaptic density) PMID:28671696; IPI with Shank3 (occurs in postsynaptic density) PMID:28671696; IPI with Cnksr2 (occurs in postsynaptic density) PMID:28671696; 1 more
- Dlgap4: enables, IPI with Rabl2 (occurs in testis; has input Rabl2) PMID:23055941
- Dlk1: enables, IPI with Sort1 (has input Sort1) PMID:24928897
- Dlk2: enables, IPI with Notch1 (has input Notch1) PMID:21419176; IPI with Dlk1 (has input Dlk1) PMID:21419176
- Dll1 (delta like canonical Notch ligand 1): enables, IPI with Notch2 PMID:10958687; IPI with Psen1 (has input Psen1) PMID:12794186; IPI with Magi2 PMID:14529612; IPI with Notch1 (has input Notch1) PMID:15574878; 9 more
- Dll3: enables, IPI with Mib1 (has input Mib1) PMID:16000382; IPI with Tm9sf5 (has input Tm9sf5) PMID:34635817; IPI with Notch2 (has input Notch2) PMID:34635817
- Dll4 (delta like canonical Notch ligand 4): enables, IPI with Mib1 (has input Mib1) PMID:16000382; IPI with UniProtKB:A8MQ27 PMID:19723503; IPI with Neurl1a PMID:19723503
- Dlst: enables, IPI with Plec PMID:29128334
- Dlx1: enables, IPI with Pou4f2 PMID:21875655
- Dlx2: enables, IPI with Ncoa2 (has input Ncoa2) PMID:11675124; IPI with Pou4f2 PMID:21875655
- Dlx3: enables, IPI with Ipo7 PMID:35922041
- Dlx5: enables, IPI with Maged1 (has input Maged1) PMID:11084035; IPI with Maged1 PMID:11084035
- Dmap1: enables, IPI with Dnmt1 (has input Dnmt1) PMID:10888872; IPI with Tsg101 (has input Tsg101) PMID:10888872
- Dmbt1: enables, IPI with UniProtKB:P35247 PMID:12884308
- Dmbx1: enables, IPI with PR:P80206 (has input PR:P80206) PMID:15890343
- Dmd: enables, IPI with Dtnb PMID:10893187; IPI with Cadps (has input Cadps) PMID:12659812; IPI with Cadps2 (has input Cadps2) PMID:12659812; IPI with Sgcb (has input Sgcb) PMID:16524571; 9 more
- Dmpk: enables, IPI with Lsm2 (has input Lsm2) PMID:8851885
- Dmrt1: enables, IPI with Dmrta2 (has input Dmrta2) PMID:17605809; IPI with Dmrt3 (has input Dmrt3) PMID:17605809
- Dmrt3: enables, IPI with Dmrt1 (has input Dmrt1) PMID:17605809
- Dmrta2: enables, IPI with Dmrt1 (has input Dmrt1) PMID:17605809
- Dmrtb1: enables, IPI with Apbb1 (has input Apbb1) PMID:9407065
- Dmxl1: enables, IPI with Rogdi PMID:40049412
- Dna2: enables, IPI with Terf2 PMID:23604072; IPI with Terf1 PMID:23604072
- Dnaaf11: enables, IPI with Zmynd10 (has input Zmynd10) PMID:29916806
- Dnaaf2 (dynein, axonemal assembly factor 2): enables, IPI with Dnai2 PMID:19052621; IPI with Hspa1a PMID:19052621
- Dnaaf4: enables, IPI with Cct8 PMID:23872636; IPI with Cct4 PMID:23872636; IPI with Cct5 PMID:23872636; IPI with Cct3 PMID:23872636
- Dnaaf6rt: enables, IPI with Dnai2 (occurs in testis; has input Dnai2) PMID:24421334
- Dnah1: enables, IPI with UniProtKB:Q3V0Q1 PMID:40146200
- Dnah12: enables, IPI with Dnah1, Dnajb13, Dnali1, Rsph1 PMID:40146200
- Dnah17: enables, IPI with Eef1a1 (has input Eef1a1) PMID:21689717; IPI with Zmynd10 (has input Zmynd10) PMID:29916806
- Dnah5: enables, IPI with Dnai2 (has input Dnai2) PMID:29916806; IPI with Fkbp8 (has input Fkbp8) PMID:29916806; IPI with Dnai1 (has input Dnai1) PMID:29916806
- Dnai1 (dynein axonemal intermediate chain 1): enables, IPI with UniProtKB:Q61315 PMID:28057765; IPI with Gsk3b PMID:28057765; IPI with Dnai2 (has input Dnai2) PMID:29916806; IPI with Dnah5 (has input Dnah5) PMID:29916806; 2 more
- Dnai2: enables, IPI with Dnaaf2 PMID:19052621; IPI with Dnaaf6rt (has input Dnaaf6rt) PMID:24421334; IPI with Dnai1 (has input Dnai1) PMID:29916806; IPI with Dnah5 (has input Dnah5) PMID:29916806; 2 more
- Dnai4: enables, IPI with UniProtKB:P51807 PMID:30060180
- Dnaja1: enables, IPI with Bax (happens during cellular response to stress) PMID:14752510
- Dnaja3: enables, IPI with Hspa9 (has input Hspa9) PMID:14993262; IPI with PR:P54099 (has input PR:P54099) PMID:16327803; IPI with UniProtKB:P38646 PMID:16327803
- Dnajb11: enables, IPI with Hspa1b (has input Hspa1b) PMID:11584023; IPI with Hspa5 PMID:21217698
- Dnajb13: enables, IPI with Sun5 PMID:28945193; IPI with UniProtKB:Q3V0Q1 PMID:40146200
- Dnajb3: enables, IPI with Hspa2 (has input Hspa2) PMID:11466217; IPI with Usp8 (has input Usp8) PMID:15342353
- Dnajb5: enables, IPI with Hdac4 (occurs in cardiac muscle cell; occurs in heart; has input Hdac4) PMID:18555775; IPI with Txnip (occurs in cardiac muscle cell; occurs in heart; has input Txnip) PMID:18555775
- Dnajb6: enables, IPI with Arrb1 PMID:15102471; IPI with PR:P97305 (has input PR:P97305) PMID:16260608; IPI with Hdac4 (has input Hdac4) PMID:16260608; IPI with Hdac7 (has input Hdac7) PMID:16260608; 5 more
- Dnajb9: enables, IPI with Derl1 PMID:22267725
- Dnajc1: enables, IPI with Hspa5 (has input Hspa5) PMID:12065409; IPI with Itih4 PMID:16271702
- Dnajc10: enables, IPI with Edem1 PMID:21329881
- Dnajc15: enables, IPI with Ndufv1 (occurs in heart; has input Ndufv1) PMID:23530063
- Dnajc19: enables, IPI with Phb2, Phb1, Afg3l2, Pam16 PMID:24856930
- Dnajc2: enables, IPI with Atp8b2 (has input Atp8b2) PMID:7559602
- Dnajc27: enables, IPI with Map2k1 PMID:24746703
- Dnajc3: enables, IPI with UniProtKB:P11021 PMID:18923430
- Dnajc5: enables, IPI with Zdhhc17 PMID:25253725; IPI with Zdhhc13 PMID:25253725
- Dnali1: enables, IPI with UniProtKB:Q3V0Q1 PMID:40146200
- Dnd1 (DND microRNA-mediated repression inhibitor 1): enables, IPI with Apobec3 PMID:18509452
- Dnm1: enables, IPI with Cav1 PMID:11956154; IPI with Sh3glb1 (has input Sh3glb1) PMID:12456676; IPI with Pfn2 PMID:16319076; IPI with Sh3gl2 (has input Sh3gl2) PMID:19481455; 17 more
- Dnm1l: enables, IPI with Lrrk2 PMID:22639965; IPI with Lrrk2 PMID:24282027; IPI with Prkn (has input Prkn) PMID:28063983; IPI with Lrrk2 PMID:29541021; 6 more
- Dnm2: enables, IPI with UniProtKB:Q01406 PMID:11018064; IPI with Cttn PMID:11018064; IPI with Pde6g (has input Pde6g) PMID:11502744; IPI with Sdc4 PMID:15694365; 1 more
- Dnm3: enables, IPI with Amph PMID:23640057; IPI with Dnm1 (occurs in retina; has input Dnm1) PMID:23746204
- Dnmbp: enables, IPI with Evl (has input Evl) PMID:14506234; IPI with UniProtKB:P21575 PMID:14506234
- Dnmt1: enables, IPI with Hdac1 PMID:10615135; IPI with Pcna (has input Pcna) PMID:10888872; IPI with Hdac2 (has input Hdac2) PMID:10888872; IPI with Dmap1 (has input Dmap1) PMID:10888872; 7 more
- Dnmt3a: enables, IPI with Dnmt3l (has input Dnmt3l) PMID:11934864; IPI with UniProtKB:O75925 PMID:14752048; IPI with UniProtKB:O75928 PMID:14752048; IPI with UniProtKB:P63279 PMID:14752048; 12 more
- Dnmt3b (DNA methyltransferase 3B): enables, IPI with Dnmt3l (has input Dnmt3l) PMID:11934864; IPI with UniProtKB:Q91YE5 PMID:16085498; IPI with Hells PMID:16395332; IPI with Dnmt3l (has input Dnmt3l) PMID:16543361; 8 more
- Dnmt3c: enables, IPI with Spocd1 PMID:32674113
- Dnmt3l: enables, IPI with Dnmt3a (has input Dnmt3a) PMID:11934864; IPI with Dnmt3b (has input Dnmt3b) PMID:11934864; IPI with Dnmt3b (has input Dnmt3b) PMID:16543361; IPI with Dnmt3a PMID:17687327; 9 more
- Doc2b: enables, IPI with Stxbp3 PMID:17548353
- Dock1: enables, IPI with Elmo1 PMID:15102471; IPI with Elmo3 PMID:15102471; IPI with Zhx2 PMID:15102471; IPI with Adgrb1 PMID:17960134
- Dock3: enables, IPI with Psen1 (has input Psen1) PMID:10854253; IPI with Crk (has input Crk) PMID:10854253
- Dock5: enables, IPI with Tns3 (occurs in osteoclast; has input Tns3) PMID:27505886; IPI with Elmo1 (occurs in osteoclast; has input Elmo1) PMID:27505886
- Dock7: enables, IPI with Cry1 PMID:19129230; IPI with UniProtKB:Q9JJ11 PMID:22842144
- Dock8 (dedicator of cytokinesis 8): enables, IPI with Lrch1 PMID:28028151
- Dok1: enables, IPI with Csf1r (has input Csf1r) PMID:10585470; IPI with Abl1 (occurs in filopodium) PMID:15148308; IPI with Nck1 PMID:15148308; IPI with Nck1 PMID:20697350
- Dok2: enables, IPI with Ret (has input Ret) PMID:9697832
- Dok3: enables, IPI with Abl1 (has input Abl1) PMID:10567556; IPI with UniProtKB:P03332 PMID:16628219
- Dok4: enables, IPI with Ret (has input Ret) PMID:11470823
- Dok5: enables, IPI with Ret (has input Ret) PMID:11470823; IPI with Ntrk3 (has input Ntrk3) PMID:23954828
- Dok6: enables, IPI with Ntrk3 (occurs in cytoplasm; occurs in neuron projection; occurs in plasma membrane) PMID:20565848
- Dok7: enables, IPI with Musk (has input Musk) PMID:16794080; IPI with Musk PMID:20371544; IPI with Musk PMID:20603078
- Donson: enables, IPI with Mcm3 PMID:37590370; IPI with Topbp1 PMID:37590370
- Dot1l: enables, IPI with Mllt3 PMID:16636056
- Dpagt1: enables, IPI with Lyset (occurs in Golgi apparatus) PMID:36074821
- Dpcd: enables, IPI with UniProtKB:Q9Y230 PMID:29959317
- Dpep3 (dipeptidase 3): enables, IPI with Tex101 PMID:21724266; IPI with Rabl2 (occurs in testis; has input Rabl2) PMID:23055941
- Dpf3: enables, IPI with Hdgfl2 PMID:32459350
- Dph1: enables, IPI with Dph2 PMID:15485916
- Dph2: enables, IPI with Dph1 PMID:15485916
- Dph5: enables, IPI with Eef2 PMID:35482014
- Dpm2: enables, IPI with PR:P04230 PMID:11591653
- Dpp6: enables, IPI with Prnp (has input Prnp) PMID:24225951; IPI with Prnd (has input Prnd) PMID:24225951
- Dppa3: enables, IPI with Ipo5 PMID:17143267
- Dpy19l2: enables, IPI with Fam209 PMID:34471926; IPI with Ccin PMID:35793634
- Dpysl2 (dihydropyrimidinase-like 2): enables, IPI with Grik5 (has input Grik5) PMID:24227739
- Dpysl3: enables, IPI with Grik5 (has input Grik5) PMID:24227739
- Dpysl4: enables, IPI with Dpysl5 (has input Dpysl5) PMID:10956643
- Dpysl5: enables, IPI with PR:O35098 (has input PR:O35098) PMID:10956643
- Dr1: enables, IPI with Wdr5 (has input Wdr5) PMID:19103755; IPI with Kat2a (has input Kat2a) PMID:19103755
- Drap1: enables, IPI with Foxh1 (has input Foxh1) PMID:12471260
- Draxin: enables, IPI with Lrp6 PMID:19857465
- Drc3 (dynein regulatory complex subunit 3): enables, IPI with Drc5 PMID:28630322; IPI with Drc7 PMID:31961863
- Drc4: enables, IPI with Smo PMID:21659505; IPI with Drc7 PMID:31961863
- Drc5: enables, IPI with Drc7, Fbxl13, Drc3 PMID:28630322; IPI with Drc7 PMID:31961863
- Drc7: enables, IPI with Drc5 PMID:28630322; IPI with Drc5 PMID:31961863; IPI with Drc4 PMID:31961863; IPI with Drc3 PMID:31961863
- Drd1 (dopamine receptor D1): enables, IPI with Ptger1 PMID:23842570; IPI with Slc35d3 (has input Slc35d3) PMID:24550737; IPI with Drd2 PMID:25865831; IPI with UniProtKB:Q96QK1 (has input Vps35) PMID:27460146; 3 more
- Drd2: enables, IPI with Drd1 PMID:25865831
- Drd3: enables, IPI with Palm (has input Palm) PMID:16386234
- Dreh: enables, IPI with Vim (has input Vim) PMID:23239537
- Drg1: enables, IPI with UniProtKB:O75716 PMID:18184589
- Drosha: enables, IPI with Srrt PMID:19632182
- Drp2: enables, IPI with Prx (has input Prx) PMID:11430802; IPI with Dag1 (has input Dag1) PMID:11430802
- Dsc1: enables, IPI with Jup (has input Jup) PMID:12847106; IPI with Pkp1 (has input Pkp1) PMID:14673151; IPI with Jup (has input Jup) PMID:14673151
- Dsc2: enables, IPI with Dsg3 PMID:26763450
- Dscam: enables, IPI with Ntn1 PMID:18585357; IPI with UniProtKB:P43146 PMID:18585357; IPI with Dcc PMID:18585357; IPI with UniProtKB:Q63155 PMID:18585357; 3 more
- Dsg1a: enables, IPI with Jup (has input Jup) PMID:12847106
- Dsg3: enables, IPI with Ctnnd1 PMID:18343367; IPI with Dsc2 PMID:26763450
- Dsp (desmoplakin): enables, IPI with Nin PMID:17227889; IPI with Myzap PMID:20093627; IPI with Cdh2, Vim, Jup PMID:25496840; IPI with Tmem65 PMID:26403541
- Dspp: enables, IPI with UniProtKB:P48037 PMID:23525114; IPI with UniProtKB:Q07936 PMID:23525114
- Dst: enables, IPI with Syne3 PMID:18638474; IPI with Actn2 PMID:19932097; IPI with Plec PMID:19932097; IPI with Eef1a1 (has input Eef1a1) PMID:21689717; 3 more
- Dtna: enables, IPI with Dtnbp1 PMID:11316798; IPI with Magee1 PMID:14623885
- Dtnb: enables, IPI with Dmd, UniProtKB:Q61234, Sntb2, Sntb1 PMID:10893187; IPI with Dtnbp1 PMID:11316798; IPI with Dtnbp1 PMID:12923531; IPI with Kif5a PMID:14600269; 6 more
- Dtnbp1: enables, IPI with Dtnb PMID:11316798; IPI with Dtna PMID:11316798; IPI with Dtnb PMID:12923531; IPI with Bloc1s5 PMID:12923531; 6 more
- Dtx1: enables, IPI with Notch1 (has input Notch1) PMID:11226752
- Dtx2: enables, IPI with Notch1 (has input Notch1) PMID:11226752; IPI with Dtx3 (has input Dtx3) PMID:11226752
- Dtx3: enables, IPI with Dtx2 (has input Dtx2) PMID:11226752
- Duox1 (dual oxidase 1): enables, IPI with Duoxa1 (has input Duoxa1) PMID:20233719; IPI with Duoxa1 PMID:32929281
- Duoxa1: enables, IPI with Duox1 (has input Duox1) PMID:20233719; IPI with Duox1 PMID:32929281
- Dusp19 (dual specificity phosphatase 19): enables, IPI with Map2k7 (has input Map2k7) PMID:11959861; IPI with Map3k5 (has input Map3k5) PMID:11959862
- Dusp2: enables, IPI with UniProtKB:P28482 PMID:16288922
- Dusp22: enables, IPI with UniProtKB:O14733 PMID:12138158
- Dusp29: enables, IPI with Prkaa2 PMID:30201684
- Dusp6: enables, IPI with Plp1 (has input Plp1) PMID:15284227; IPI with Ywhae (has input Ywhae) PMID:15284227; IPI with Mapk1 (has input Mapk1) PMID:15284227; IPI with Csnk2a1 (has input Csnk2a1) PMID:15284227; 3 more
- Dvl1: enables, IPI with Axin1 (has input Axin1) PMID:11113207; IPI with PR:O88643 (has input PR:O88643) PMID:12165471; IPI with Musk (has input Musk) PMID:12165471; IPI with UniProtKB:Q8AVJ9 PMID:14636582; 18 more
- Dvl2: enables, IPI with Dab2 PMID:12805222; IPI with Vangl1 PMID:15456783; IPI with Vangl2 PMID:15456783; IPI with Ankrd6 PMID:17032765; 18 more
- Dvl3: enables, IPI with Nkd1 PMID:11274398; IPI with Axin1 PMID:12805222; IPI with Dab2 PMID:12805222; IPI with Vangl1 (has input Vangl1) PMID:15456783; 11 more
- Dync1h1: enables, IPI with Csf1 (occurs in signaling receptor complex) PMID:16267818; IPI with Bicd2 PMID:22956769
- Dync1i1: enables, IPI with Nr3c1 PMID:11751894; IPI with Dynll1 PMID:16946704; IPI with Dazl PMID:16946704; IPI with UniProtKB:P42858 PMID:17548833; 4 more
- Dync1i2: enables, IPI with Bicd2 PMID:22956769
- Dync1li2 (dynein, cytoplasmic 1 light intermediate chain 2): enables, IPI with Pard3 (has input Pard3) PMID:19540120
- Dync2i2: enables, IPI with Dynll1 (has input Dynll1) PMID:25294941; IPI with Dynll2 (has input Dynll2) PMID:25294941
- Dynll1: enables, IPI with Nde1 PMID:11163258; IPI with Mlf1 PMID:12176995; IPI with Bcl2l11 (has input Bcl2l11) PMID:14561217; IPI with Bcl2l11 (occurs in T cell; has input Bcl2l11) PMID:15136728; 5 more
- Dynll2: enables, IPI with Bmf PMID:11546872; IPI with UniProtKB:Q96LC9 PMID:11546872; IPI with Bmf (has input Bmf) PMID:14561217; IPI with Dync2i2 (has input Dync2i2) PMID:25294941
- Dynlrb1: enables, IPI with Dynlrb2 PMID:14752807
- Dynlrb2: enables, IPI with Dynlrb1 PMID:14752807
- Dynlt1b: enables, IPI with Dync1i1 (has input Dync1i1) PMID:11148215; IPI with UniProtKB:Q60977 (occurs in neuroblast (sensu Vertebrata)) PMID:11751937; IPI with Fyn PMID:15102471; IPI with UniProtKB:O46385 PMID:16880273; 4 more
- Dynlt2a1: enables, IPI with Csnk2b (has input Csnk2b) PMID:12849985; IPI with Spag6l (has input Spag6l) PMID:31146259; IPI with Ccdc159 PMID:38236177; IPI with Csnk2b PMID:12849985
- Dynlt3 (dynein light chain Tctex-type 3): enables, IPI with Hcrtr1 (has input Hcrtr1) PMID:22028875; IPI with Shisa9 (has input Shisa9) PMID:24498314
- Dyrk1a: enables, IPI with Rad54l2 (has input Rad54l2) PMID:15199138; IPI with Cry2 PMID:20123978; IPI with Sirt1 (occurs in nucleus) PMID:20167603; IPI with UniProtKB:O43597 PMID:20736167; 6 more
- Dyrk3: enables, IPI with Sirt1 (occurs in nucleus) PMID:20167603
- Dysf: enables, IPI with Anxa2 (has input Anxa2) PMID:14506282; IPI with Anxa1 (has input Anxa1) PMID:14506282; IPI with UniProtKB:Q09666 PMID:17185750; IPI with Ahnak (occurs in cell of skeletal muscle; occurs in skeletal muscle tissue; has input Ahnak) PMID:19380584; 9 more
- Dzip1: enables, IPI with UniProtKB:Q6DFL3 PMID:21878643; IPI with Gli3 (occurs in fibroblast; has input Gli3) PMID:23955340; IPI with UniProtKB:P50395 PMID:25860027; IPI with Rab8a PMID:25860027; 13 more
- Dzip1l: enables, IPI with Dzip1 (has input Dzip1) PMID:29487109; IPI with Cby1 (has input Cby1) PMID:29487109
- E2f1: enables, IPI with Pura PMID:10597240; IPI with Ndn (has input Ndn) PMID:12198120; IPI with Nsmce3 (has input Nsmce3) PMID:14593116; IPI with Magel2 (has input Magel2) PMID:14593116; 5 more
- E2f2: enables, IPI with Tfdp1 (has input Tfdp1) PMID:15448153
- E2f3: enables, IPI with Ccnd1 (has input Ccnd1) PMID:11980909; IPI with Tfdp1 (has input Tfdp1) PMID:15448153
- E2f4: enables, IPI with Tfdp1 (has input Tfdp1) PMID:15448153; IPI with Rbl1 (has input Rbl1) PMID:7797074
- E2f5: enables, IPI with Tfdp1 (has input Tfdp1) PMID:15448153; IPI with UniProtKB:Q64163-4 PMID:16482218
- E2f7: enables, IPI with UniProtKB:Q16665 PMID:22903062
- E4f1 (E4F transcription factor 1): enables, IPI with Ndn (has input Ndn) PMID:12198120; IPI with Anp32a PMID:17557114
- Eaf2: enables, IPI with Ikbkg (has input Ikbkg) PMID:12761297; IPI with Tcea1 PMID:12761297
- Ebf1: enables, IPI with Ebf4 (has input Ebf4) PMID:12139918
- Ebf2: enables, IPI with Ebf4 (has input Ebf4) PMID:12139918; IPI with UniProtKB:Q15475 PMID:27923061
- Ebf3: enables, IPI with Ebf4 (has input Ebf4) PMID:12139918
- Ebi3: enables, IPI with Il27ra (has input Il27ra) PMID:12121660; IPI with Il27 (has input Il27) PMID:12121660; IPI with Il12a PMID:18033300; IPI with Il12a PMID:20953201
- Ecd: enables, IPI with Itgb1bp2 PMID:18474241; IPI with Rb1 (has input Rb1) PMID:19640839
- Ecm1: enables, IPI with Comp (has input Comp) PMID:20138147
- Ecm2: enables, IPI with Msl1 PMID:17335777; IPI with Rassf1 PMID:17335777
- Ecsit: enables, IPI with Traf6 PMID:10465784; IPI with UniProtKB:Q9Y4K3 PMID:10465784; IPI with Traf6 PMID:15102471; IPI with Traf6 PMID:21525932; 1 more
- Ect2: enables, IPI with Nr1i3 PMID:17904126; IPI with Rac1 (has input Rac1) PMID:8464478
- Edaradd: enables, IPI with UniProtKB:Q92838 PMID:11780064
- Edc4: enables, IPI with Rc3h1 PMID:20639877; IPI with Rc3h2 (has input Rc3h2) PMID:23583643; IPI with Rc3h1 (has input Rc3h1) PMID:23583643; IPI with Tex19.1 PMID:28254886; 1 more
- Edem1: enables, IPI with Dnajc10 PMID:21329881; IPI with UniProtKB:P02879 PMID:24200403
- Edem2 (ER degradation enhancer, mannosidase alpha-like 2): enables, IPI with UniProtKB:P02879 PMID:24200403
- Edn1: enables, IPI with Ednrb (has input Ednrb) PMID:12441350
- Ednra: enables, IPI with Yes1 (has input Yes1) PMID:11546805; IPI with Arrb1 (has input Arrb1) PMID:11546805; IPI with Edn1 (has input Edn1) PMID:9449664
- Ednrb: enables, IPI with Edn1 (has input Edn1) PMID:12441350
- Eea1 (early endosome antigen 1): enables, IPI with Rab5c (has input Rab5c) PMID:20534488; IPI with Rab5a (has input Rab5a) PMID:20534488
- Eed: enables, IPI with Hdac1 (has input Hdac1) PMID:12900441; IPI with Ezh2 (has input Ezh2) PMID:12900441; IPI with Ezh2 (occurs in nucleus) PMID:12900441; IPI with Tgs1 (has input Tgs1) PMID:12943661; 18 more
- Eef1a1: enables, IPI with UniProtKB:Q01534 (occurs in cytoplasm) PMID:18649364; IPI with Uhmk1 PMID:19015237; IPI with Ifit1 PMID:19856081; IPI with Myh8 (has input Myh8) PMID:21689717; 12 more
- Eef1b2 (eukaryotic translation elongation factor 1 beta 2): enables, IPI with Rabl2 (occurs in testis; has input Rabl2) PMID:23055941
- Eef1e1: enables, IPI with Atm PMID:15680327; IPI with UniProtKB:Q9JKK8 PMID:15680327
- Eef2: enables, IPI with PR:Q812E0 (has input PR:Q812E0) PMID:22157746; IPI with UniProtKB:D3ZHK8-2 PMID:22157746; IPI with UniProtKB:D3ZHK8-3 PMID:22157746; IPI with Cpeb3 PMID:22157746; 2 more
- Eefsec (eukaryotic elongation factor, selenocysteine-tRNA-specific): enables, IPI with Secisbp2 (has input Secisbp2) PMID:22992746
- Eeig1: enables, IPI with Tnfrsf11a PMID:23478294; IPI with Tnfrsf11a, Tec, Btk, Plcg2 PMID:23478294; IPI with Prdm1 PMID:32741026
- Efcab7: enables, IPI with Evc PMID:24582806; IPI with Iqce PMID:24582806; IPI with Evc2 PMID:24582806
- Efcab9: enables, IPI with Catsperz PMID:31056283
- Efemp2: enables, IPI with UniProtKB:P04985 PMID:16478991; IPI with Col15a1, Nid2, UniProtKB:P15502, Col18a1 PMID:17324935; IPI with Lox (has input Lox) PMID:19855011; IPI with Ltbp4 PMID:25713297; 2 more
- Efhc1: enables, IPI with UniProtKB:Q61290 PMID:15258581
- Efhd2: enables, IPI with Mapt (occurs in brain; has input Mapt) PMID:18346207; IPI with Hspa8 (occurs in brain; has input Hspa8) PMID:18346207; IPI with Rabl2 (occurs in testis; has input Rabl2) PMID:23055941
- Efna1: enables, IPI with UniProtKB:Q15375 PMID:22036564
- Efna2: enables, IPI with Efnb1 (has input Efnb1) PMID:14988728; IPI with PR:Q60610 (has input PR:Q60610) PMID:14988728; IPI with Epha5 (occurs in retina; has input Epha5) PMID:9883724
- Efna5: enables, IPI with Epha7 (occurs in Ammon's horn) PMID:19036963; IPI with Epha5 (has input Epha5) PMID:9883724
- Efnb1: enables, IPI with Efna2 (has input Efna2) PMID:14988728; IPI with Psen1 PMID:16511561; IPI with Zhx2 (has input Zhx2) PMID:19515908; IPI with Sdcbp PMID:9920925
- Efnb2: enables, IPI with UniProtKB:P12931 PMID:16511561; IPI with Epha4 PMID:18555774; IPI with UniProtKB:O88797 PMID:23354168
- Efnb3: enables, IPI with UniProtKB:Q4VCP5 PMID:18632560
- Eftud2: enables, IPI with Lmna (has input Lmna) PMID:11739632
- Egf (epidermal growth factor): enables, IPI with Sgip1 PMID:17626015
- Egflam: enables, IPI with Dag1 PMID:18641643; IPI with Dag1 PMID:21129441; IPI with UniProtKB:Q6PRD1 (occurs in synapse) PMID:30282023
- Egfr: enables, IPI with Src (has input Src) PMID:11274221; IPI with Caml (has input Caml) PMID:12919676; IPI with Shc1 PMID:15467833; IPI with Lingo1 (has input Lingo1) PMID:15695332; 9 more
- Egr2: enables, IPI with Pias2 PMID:16675951; IPI with Sfn PMID:17938205; IPI with Cited1 PMID:17938205; IPI with Ube2i PMID:21836637; 1 more
- Ehbp1: enables, IPI with Ehd1 (has input Ehd1) PMID:15247266
- Ehbp1l1: enables, IPI with Bin1, Rab8a PMID:26833786; IPI with Bin1, Dnm1, Rab10 PMID:37042948
- Ehd1: enables, IPI with Ehd3 (has input Ehd3) PMID:12121420; IPI with Ehbp1 (has input Ehbp1) PMID:15247266; IPI with Ank2 (occurs in heart; has input Ank2) PMID:20489164
- Ehd2: enables, IPI with Actr3 (has input Actr3) PMID:15247266; IPI with Ank2 (occurs in heart; has input Ank2) PMID:20489164
- Ehd3: enables, IPI with Ehd1 (has input Ehd1) PMID:12121420; IPI with UniProtKB:Q9H4M9 (occurs in recycling endosome) PMID:12121420; IPI with Ank2 (has input Ank2) PMID:20489164; IPI with UniProtKB:Q9NZN3 (occurs in recycling endosome) PMID:26226295
- Ehd4 (EH-domain containing 4): enables, IPI with UniProtKB:Q9QY17 PMID:15371016; IPI with UniProtKB:Q9Z2P6 PMID:15371016; IPI with Ank2 (occurs in heart; has input Ank2) PMID:20489164
- Ehmt1: enables, IPI with Ehmt2 PMID:15774718; IPI with Wiz PMID:16702210; IPI with Ehmt2 PMID:18818694; IPI with Jarid2 PMID:19010785; 4 more
- Ehmt2: enables, IPI with Ehmt1 PMID:15774718; IPI with Gfi1b PMID:16688220; IPI with Wiz PMID:16702210; IPI with Ehmt1 PMID:18818694; 8 more
- Eid1: enables, IPI with UniProtKB:Q9Y6B2 PMID:11964378
- Eif1ax: enables, IPI with Ypel4 (has input Ypel4) PMID:34354145
- Eif2ak1: enables, IPI with Eif2s1 PMID:21223507
- Eif2ak2: enables, IPI with Zfp346 (has input Zfp346) PMID:10488071; IPI with Npm1 PMID:12882984; IPI with Adar PMID:18362360; IPI with Irs1 PMID:20144759; 2 more
- Eif2ak3: enables, IPI with UniProtKB:P27958-PRO_0000037570 PMID:12610133; IPI with Nfe2l2 (has input Nfe2l2) PMID:14517290; IPI with UniProtKB:P05198 PMID:16288713; IPI with UniProtKB:P27958-PRO_0000037569 PMID:23667408; 5 more
- Eif2ak4: enables, IPI with Dnajc3 PMID:25329545
- Eif2b1: enables, IPI with PR:P45481 (occurs in oral region; has input PR:P45481) PMID:15752756
- Eif2s1: enables, IPI with Metap2 (has input Metap2) PMID:15544353; IPI with Eif2ak1 PMID:21223507; IPI with Eif2ak3 PMID:9930704
- Eif2s2 (eukaryotic translation initiation factor 2 subunit 2 beta): enables, IPI with UniProtKB:P16333 PMID:11959995; IPI with Nck1 PMID:11959995
- Eif3a: enables, IPI with Piwil2 PMID:19114715
- Eif3b: enables, IPI with Eif4g1 PMID:16541103
- Eif3f (eukaryotic translation initiation factor 3, subunit F): enables, IPI with Mtor PMID:16541103; IPI with UniProtKB:Q14152 PMID:21124883; IPI with UniProtKB:Q86Y01 PMID:21124883
- Eif3g: enables, IPI with Mlf1 PMID:12176995
- Eif3i: enables, IPI with Eif4g1 PMID:16541103
- Eif3l (eukaryotic translation initiation factor 3, subunit L): enables, IPI with PR:P25976 (has input PR:P25976) PMID:11592397; IPI with Polr1b (has input Polr1b) PMID:11592397; IPI with Polr1e (has input Polr1e) PMID:11592397
- Eif4a1: enables, IPI with Eif4g1 PMID:16541103; IPI with Pdcd4 PMID:19153607; IPI with Eif4g1 PMID:19153607; IPI with Cep112 PMID:39349455
- Eif4e: enables, IPI with UniProtKB:P29590 PMID:11500381; IPI with Eif4enif1 (has input Eif4enif1) PMID:16343815; IPI with Eif4g1 PMID:16541103; IPI with Eif4g1 (has input Eif4g1) PMID:17556672; 8 more
- Eif4ebp1: enables, IPI with Eif4e PMID:18955708; IPI with Eif4e PMID:19209957; IPI with Eif4e (has input Eif4e) PMID:7629182
- Eif4ebp2: enables, IPI with UniProtKB:Q8N122 PMID:20347422
- Eif4enif1: enables, IPI with Smad2 (has input Smad2) PMID:14651998; IPI with Eif4e (has input Eif4e) PMID:16343815; IPI with Eif4e (occurs in cerebral cortex; has input Eif4e) PMID:25456498; IPI with Samd4b (has input Samd4b) PMID:26609159
- Eif4g1: enables, IPI with Eif4a1 PMID:16541103; IPI with Eif4e PMID:16541103; IPI with Eif3b PMID:16541103; IPI with Eif3i PMID:16541103; 3 more
- Eif4g2: enables, IPI with Pdcd4 PMID:12482958; IPI with Pik3r1 PMID:15102471; IPI with Eef1a1 (has input Eef1a1) PMID:21689717
- Eif4g3 (eukaryotic translation initiation factor 4 gamma, 3): enables, IPI with Piwil2 PMID:19114715
- Elavl1: enables, IPI with Tnpo2 (has input Tnpo2) PMID:17475777; IPI with Grb7 PMID:18273060; IPI with Tia1 PMID:18273060; IPI with Traf3ip2 (occurs in cytoplasmic vesicle) PMID:29563620; 1 more
- Elf2: enables, IPI with Lmo2 PMID:9001422
- Elfn1: enables, IPI with Grm6 PMID:32879010
- Elfn2 (leucine rich repeat and fibronectin type III, extracellular 2): enables, IPI with Grm6 PMID:32879010; IPI with Elfn1 (occurs in retina) PMID:32879010
- Elk1: enables, IPI with Ckmt1 PMID:16549787; IPI with Tlr4 PMID:22042868
- Ell3 (elongation factor RNA polymerase II-like 3): enables, IPI with Aff4 PMID:23273992
- Elmo1: enables, IPI with Adgrb1 PMID:17960134; IPI with Adgrb3 PMID:23628982; IPI with Dock5 (occurs in osteoclast; has input Dock5) PMID:27505886; IPI with Dock1 PMID:15102471
- Elmo3: enables, IPI with Dock1 PMID:15102471
- Eln: enables, IPI with Lox (has input Lox) PMID:16251195; IPI with Loxl1 (has input Loxl1) PMID:16251195
- Elob: enables, IPI with PR:Q9D0S4 (has input PR:Q9D0S4) PMID:14960280; IPI with Socs3 (has input Socs3) PMID:15601820; IPI with Vhl (has input Vhl) PMID:15601820
- Eloc: enables, IPI with Socs3 (has input Socs3) PMID:15601820; IPI with Vhl (has input Vhl) PMID:15601820; IPI with UniProtKB:A1Z6E0 PMID:16498413
- Elp1: enables, IPI with Gja1 PMID:28507509
- Elp2: enables, IPI with Stat3 (has input Stat3) PMID:10954736
- Emd: enables, IPI with Sun1 PMID:19933576; IPI with UniProtKB:Q9UH99 PMID:19933576; IPI with Tmem240 (has input Tmem240) PMID:32535204
- Eme1: enables, IPI with Uhrf1 (has input Uhrf1) PMID:18692478
- Emid1: enables, IPI with Emid1 (has input Emid1) PMID:12221002; IPI with Col26a1 (has input Col26a1) PMID:12221002
- Emilin1: enables, IPI with UniProtKB:P07200 PMID:16530041; IPI with Efemp2 PMID:28717224
- Emsy (EMSY, BRCA2-interacting transcriptional repressor): enables, IPI with Emsy (has input Emsy) PMID:15947784
- Emx1: enables, IPI with Gli3, Wdr11 PMID:29263200
- En1: enables, IPI with Sfpq (has input Sfpq) PMID:23863478
- Enah: enables, IPI with UniProtKB:Q9UQB8 PMID:11696321; IPI with Abi1 (has input Abi1) PMID:12672821; IPI with Fat1 (has input Fat1) PMID:15148305; IPI with Abl1 (has input Abl1) PMID:8861907; 3 more
- Endog: enables, IPI with UniProtKB:P61981 PMID:33473107
- Eng: enables, IPI with Lrg1 (has input Lrg1) PMID:23868260
- Enho: enables, IPI with Cntn6 (has input Cntn6) PMID:25074942
- Enkd1: enables, IPI with Ccp110 PMID:35301795
- Enkur: enables, IPI with Pik3r2 (has input Pik3r2) PMID:15385169; IPI with Pik3r1 (has input Pik3r1) PMID:15385169; IPI with Trpc1 (has input Trpc1) PMID:15385169; IPI with Trpc5 (has input Trpc5) PMID:15385169; 1 more
- Eno1: enables, IPI with Eno4 (occurs in sperm; has input Eno4) PMID:23446454
- Eno4: enables, IPI with PR:P17182 (has input PR:P17182) PMID:23446454; IPI with Akap4 (has input Akap4) PMID:23446454
- Entpd2: enables, IPI with PR:O70439 (has input PR:O70439) PMID:11591653; IPI with Rabl2 (occurs in testis; has input Rabl2) PMID:23055941
- Ep300: enables, IPI with Cited2 PMID:10593900; IPI with Msx3 (has input Msx3) PMID:11115394; IPI with Sertad2 (has input Sertad2) PMID:11331592; IPI with Sertad1 (has input Sertad1) PMID:11331592; 21 more
- Ep400 (E1A binding protein p400): enables, IPI with Phf5a PMID:18758164
- Epas1: enables, IPI with Hif3a PMID:21546903; IPI with Arnt (has input Arnt) PMID:26245371; IPI with Arnt PMID:26245371; IPI with Arnt (has input Arnt) PMID:9113979
